positive regulation of acute inflammatory response to antigenic stimulus
Bos taurus, Gene Ontology annotations

Any process that activates or increases the frequency, rate, or extent of an acute inflammatory response to an antigenic stimulus.

Identifier: GO:0002866
Synonyms: up regulation of acute inflammatory response to antigenic stimulus; up-regulation of acute inflammatory response to antigenic stimulus; upregulation of acute inflammatory response to antigenic stimulus
Parent terms: is a positive regulation of acute inflammatory response; is a positive regulation of inflammatory response to antigenic stimulus; is a regulation of acute inflammatory response to antigenic stimulus
Regulates: positively regulates acute inflammatory response to antigenic stimulus
Child terms with annotated genes: positive regulation of hypersensitivity (1)
Aspect: biological process
Evidence codes: IEA electronic annotation; ISS sequence or structural similarity

Genes annotated directly (1):
- PARK7 (Parkinsonism associated deglycase): involved in, ISS; IEA

Further genes annotated to more specific terms (1):
- ZP3 (zona pellucida glycoprotein 3)
